Organism: Homo sapiens
Source: Alliance of Genome Resources disease annotations
Evidence codes: IAGP association of genotype and phenotype

Associated genes (1):
- ABCB4 (ATP binding cassette subfamily B member 4): implicated, IAGP

Disease: progressive familial intrahepatic cholestasis 3
A progressive familial intrahepatic cholestasis characterized by autosomal recessive inheritance of intrahepatic cholestasis and elevated serum GGT1 activity that has material basis in mutation in the ABCB4 gene on chromosome 7q21.12.
Identifier: DOID:0070223
Synonyms: ABCB4-related intrahepatic cholestasis; low gamma-GT familial intrahepatic cholestasis; MDR3 Deficiency; PFIC3; progressive familial intrahepatic cholestasis 3 (PFIC 3); progressive familial intrahepatic cholestasis 3 (PFIC3)
Parent terms: is a autosomal recessive disease; is a progressive familial intrahepatic cholestasis
